Organism: Mus musculus
Source: Rat Genome Database Pathway Ontology annotations
Evidence codes: IEA electronic annotation; ISO sequence orthology; TAS traceable author statement

Genes annotated directly (25):
- Il15 (interleukin 15): IEA from KEGG; ISO PMID:8942753
- Il15ra (interleukin 15 receptor, alpha chain): IEA from KEGG; ISO PMID:19747902
- Irf1 (interferon regulatory factor 1): ISO PMID:20980260
- Jak1 (Janus kinase 1): TAS PMID:17312100; IEA from KEGG
- Jak2 (Janus kinase 2): TAS PMID:17312100; IEA from KEGG; ISO PMID:11064147
- Jak3 (Janus kinase 3): TAS PMID:17312100; IEA from KEGG
- Pias1 (protein inhibitor of activated STAT 1): IEA from KEGG; ISO PMID:16426581
- Pias2 (protein inhibitor of activated STAT 2): IEA from KEGG; ISO PMID:16426581
- Pias3 (protein inhibitor of activated STAT 3): IEA from KEGG; ISO PMID:16426581
- Pias4 (protein inhibitor of activated STAT 4): IEA from KEGG; ISO PMID:16426581
- Ptk2b (PTK2 protein tyrosine kinase 2 beta): ISO PMID:11818507
- Ptpn1 (protein tyrosine phosphatase, non-receptor type 1): ISO PMID:16426581
- Ptpn11 (protein tyrosine phosphatase, non-receptor type 11): IEA from KEGG; ISO PMID:16426581
- Ptpn2 (protein tyrosine phosphatase, non-receptor type 2): ISO PMID:16426581
- Ptpn6 (protein tyrosine phosphatase, non-receptor type 6): IEA from KEGG; ISO PMID:16426581
- Socs5 (suppressor of cytokine signaling 5): IEA from KEGG; ISO PMID:14607831
- Socs6 (suppressor of cytokine signaling 6): ISO PMID:14607831
- Stat1 (signal transducer and activator of transcription 1): TAS PMID:17312100; IEA from KEGG
- Stat2 (signal transducer and activator of transcription 2): TAS PMID:17312100; IEA from KEGG
- Stat3 (signal transducer and activator of transcription 3): TAS PMID:17312100; IEA from KEGG
- Stat4 (signal transducer and activator of transcription 4): TAS PMID:17312100; IEA from KEGG
- Stat5a (signal transducer and activator of transcription 5A): TAS PMID:17312100; IEA from KEGG; ISO PMID:11064147
- Stat5b (signal transducer and activator of transcription 5B): TAS PMID:17312100; IEA from KEGG; ISO PMID:11064147
- Stat6 (signal transducer and activator of transcription 6): TAS PMID:17312100; IEA from KEGG
- Tyk2 (tyrosine kinase 2): TAS PMID:17312100; IEA from KEGG

Genes annotated directly: IEA from KEGG (133):
Akt1, Akt2, Akt3, Bcl2l1, Cbl, Cblb, Cblc, Ccnd1, Ccnd2, Ccnd3, Cish, Clcf1, Cntf, Cntfr, Crebbp, Crlf2, Csf2, Csf2ra, Csf2rb, Csf2rb2, Csf3, Csf3r, Ctf1, Ep300, Epo,
Epor, Gh, Ghr, Grb2, Ifna1, Ifna11, Ifna12, Ifna13, Ifna14, Ifna15, Ifna2, Ifna4, Ifna5, Ifna6, Ifna7, Ifna9, Ifnab, Ifnar1, Ifnar2, Ifnb1, Ifne, Ifng, Ifngr1, Ifngr2, Ifnk,
Ifnl2, Ifnl3, Ifnlr1, Il10, Il10ra, Il10rb, Il11, Il11ra1, Il11ra2, Il12a, Il12b, Il12rb1, Il12rb2, Il13, Il13ra1, Il13ra2, Il19, Il2, Il20, Il20ra, Il20rb, Il21, Il21r, Il22, Il22ra1,
Il22ra2, Il23a, Il23r, Il24, Il2ra, Il2rb, Il2rg, Il3, Il3ra, Il4, Il4ra, Il5, Il5ra, Il6, Il6ra, Il6st, Il7, Il7r, Il9, Il9r, Irf9, Lep, Lepr, Lif, Lifr,
Mpl, Myc, Osm, Osmr, Pik3ca, Pik3cb, Pik3cd, Pik3cg, Pik3r1, Pik3r2, Pik3r3, Pik3r5, Pim1, Prl, Prlr, Socs1, Socs2, Socs3, Socs4, Socs7, Sos1, Sos2, Spred1, Spred2, Spred3,
Spry1, Spry2, Spry3, Spry4, Stam, Stam2, Tpo, Tslp

Pathway: Jak-Stat signaling pathway
The Jak-Stat pathway is a main intracellular cascade initiated primarily in response to cytokine and also other ligand signaling. Four Janus kinases (Jak) and seven signal transducers and activators of transcription (Stat) families of proteins mediate the action of almost 40 cytokine receptors, including the receptor for leptin. Combinations between four Jak(s) and seven Stat(s) shape the outcome of ligand- triggered signaling through the various receptors.
Identifier: PW:0000209
Parent terms: is a signaling pathway pertinent to immunity; is a tyrosine-specific protein kinase mediated signaling pathway
Child terms with annotated genes: altered Jak-Stat signaling pathway (2)
